Organism: Mus musculus
Source: miEAA, miRPathDB GO Biological process mature

microRNAs (5):
mmu-miR-133b-3p, mmu-miR-1932, mmu-miR-1960, mmu-miR-450a-5p, mmu-miR-654-5p

microRNA set: positive regulation of nitrogen compound metabolic process
